GO term: establishment of blood-brain barrier
Species: Drosophila melanogaster
Database: Gene Ontology annotations
Description: Establishment of the barrier between the blood and the brain. The cells in the brain are packed tightly together preventing the passage of most molecules from the blood into the brain. Only lipid soluble molecules or those that are actively transported can pass through the blood-brain barrier.
Identifier: GO:0060856
Synonyms: establishment of BBB; establishment of blood/brain barrier
Parent terms: is a cell development; part of central nervous system development
Child terms with annotated genes: establishment of glial blood-brain barrier (17)
Aspect: biological process
Evidence codes: IDA direct assay; IMP mutant phenotype

Genes annotated directly (2):
- cold (coiled): involved in, IDA PMID:21613501
- Rbp9 (RNA-binding protein 9): involved in, IMP PMID:20069381

Further genes annotated to more specific terms (17):
- Cont (Contactin)
- cora (coracle)
- Galphai (G protein alpha subunit i)
- Galphao (G protein alpha subunit o)
- gcm (glial cells missing)
- Gli (Gliotactin)
- kune (kune-kune)
- loco (locomotion defects)
- Mdr65 (Multi drug resistance 65)
- moody (moody)
- Nrg (Neuroglian)
- nrv2 (nervana 2)
- Nrx-IV (Neurexin IV)
- pasi1 (pasiflora 1)
- pasi2 (pasiflora 2)
- pck (pickel)
- sinu (sinuous)
